# Decreased Adipocyte Glucose Uptake MP:0030017

Organism: Mus musculus
Source: Enrichr library MGI Mammalian Phenotype Level 4 2024
Set type: genes associated with a phenotype
Resource: http://www.informatics.jax.org/

Genes (17):
Slc2a4, Ank2, Tbc1d4, Plin5, INS, Sik2, Bglap, Col5a3, Cebpa, Steap4, Akt2, Sesn2, Pik3r1, Tnks2, Cd36, SERPINA3, Trarg1
